Phenotype: decreased rate of protein localization from Golgi apparatus to cleavage furrow
Species: Schizosaccharomyces pombe
Database: PomBase single-locus phenotype annotations
Description: A cell phenotype observed in the vegetative growth phase of the life cycle in which the rate, or speed, localization of a protein from the Golgi apparatus to the cleavage furrow ring is decreased.
Identifier: FYPO:0006448
Synonyms: decreased rate of protein localisation from Golgi apparatus to cleavage furrow; decreased rate of protein localization from Golgi apparatus to cleavage furrow during vegetative growth; reduced rate of protein localization from Golgi apparatus to cleavage furrow
Parent terms: is a abnormal protein localization to cell division site; is a abnormal protein localization to cell periphery during vegetative growth

Genes whose perturbation gives this phenotype (1):
- rga7 (Rho-type GTPase-activating protein Rga7): rga7(1-320) (partial_amino_acid_deletion, Not assayed or wild type, microscopy) PMID:25977474; rga7delta (deletion, microscopy) PMID:25977474
